GO term: clathrin vesicle coat
Species: Rattus norvegicus
Database: Gene Ontology annotations
Description: A clathrin coat found on a vesicle.
Identifier: GO:0030125
Parent terms: is a clathrin coat; is a vesicle coat; part of clathrin-coated vesicle membrane
Child terms with annotated genes: clathrin coat of endocytic vesicle (13); clathrin coat of trans-Golgi network vesicle (17)
Aspect: cellular component
Evidence codes: IBA biological aspect of ancestor; IEA electronic annotation; ISO sequence orthology; ISS sequence or structural similarity; NAS non-traceable author statement

Genes annotated directly (4):
- Necap1 (NECAP endocytosis associated 1): part of, IBA; IEA; ISO
- Clta (clathrin, light chain A): part of, NAS PMID:3563513; IBA
- Cltb (clathrin, light chain B): part of, NAS PMID:3563513; IBA
- Necap2 (NECAP endocytosis associated 2): part of, ISS; IBA; ISO

Genes annotated directly: part of, IBA (4):
Epn1, Epn2, Epn3, Mycbpap

Further genes annotated to more specific terms (25):
- Ap1b1 (adaptor related protein complex 1 subunit beta 1)
- Ap1s3 (adaptor related protein complex 1 subunit sigma 3)
- Tbc1d5 (TBC1 domain family, member 5)
- Sgip1 (SH3GL interacting endocytic adaptor 1)
- Ap1m1 (adaptor related protein complex 1 subunit mu 1)
- Ap2a2 (adaptor related protein complex 2 subunit alpha 2)
- Ap2s1 (adaptor related protein complex 2 subunit sigma 1)
- Ap1s2 (adaptor related protein complex 1 subunit sigma 2)
- Synrg (synergin, gamma)
- Eps15 (epidermal growth factor receptor pathway substrate 15)
- Ap1s1 (adaptor related protein complex 1 subunit sigma 1)
- Ap1g1 (adaptor related protein complex 1 subunit gamma 1)
- Ston2 (stonin 2)
- Aftph (aftiphilin)
- Ap1g2 (adaptor related protein complex 1 subunit gamma 2)
- Ap2m1 (adaptor related protein complex 2 subunit mu 1)
- Clba1 (clathrin binding box of aftiphilin containing 1)
- Ap2b1 (adaptor related protein complex 2 subunit beta 1)
- AC105531.1
- Slc18a3 (solute carrier family 18 member A3)
- Ston1 (stonin 1)
- Ap1m2 (adaptor related protein complex 1 subunit mu 2)
- Cltc (clathrin heavy chain)
- Btbd8 (BTB domain containing 8)
- Ap2a1 (adaptor related protein complex 2 subunit alpha 1)
